histone H4-K5 acetylation (GO:0043981)
Mus musculus, miEAA, GO Annotations indirect mature

microRNAs (22):
- mmu-miR-124-3p
- mmu-miR-1264-3p
- mmu-miR-128-3p
- mmu-miR-129-5p
- mmu-miR-149-5p
- mmu-miR-150-5p
- mmu-miR-181a-5p
- mmu-miR-24-3p
- mmu-miR-3062-5p
- mmu-miR-340-5p
- mmu-miR-344d-3p
- mmu-miR-344e-3p
- mmu-miR-34b-5p
- mmu-miR-410-3p
- mmu-miR-466b-3p
- mmu-miR-466c-3p
- mmu-miR-466p-3p
- mmu-miR-5098
- mmu-miR-5127
- mmu-miR-539-5p
- mmu-miR-665-3p
- mmu-miR-694
